# proton-transporting ATPase activity, rotational mechanism

Organism: Xenopus laevis
Source: Gene Ontology annotations
Aspect: molecular function
Evidence codes: IEA electronic annotation

Enables the transfer of protons from one side of a membrane to the other by a rotational mechanism according to the reaction: ATP + H2O + 4 H+(in) => ADP + phosphate + 5 H+(out).

Genes annotated directly: enables, IEA (37):
atp6v1b2.S, atp6v1g3.L, atp6v0a1.S, atp6v1e1.S, atp6v1d.S, atp6v1c2.S, atp6v1e1.L, atp6v0d1.L, atp6v0d2.L, atp6v1f.S, atp6v0c.S, atp6v0c.L, atp6v1h.L, atp6v1a.S, atp6v0a2.L, atp6v1g3.S, atp6v1g2.S, atp6v1g1.S, atp6v1d.L, atp6v1al.L, atp6v1c2.L, tcirg1.L, atp6v1g2.L, atp6v1b1.L, atp6v1c1.S,
atp6v0e2.S, atp6v1b2.L, atp6v0b.L, atp6v0e1.S, atp6v1c1.L, atp6v1h.S, atp6v0e1.L, atp6v0a4.L, atp6v0b.S, atp6v1a.L, atp6v0a1.L, atp6v1f.L

Identifier: GO:0046961
Synonyms: hydrogen ion transporting ATPase activity, rotational mechanism
Parent terms: is a proton transmembrane transporter activity; is a ATPase-coupled monoatomic cation transmembrane transporter activity; is a ATPase activity, coupled to transmembrane movement of ions, rotational mechanism
